Phenotype: fin bud
Species: Danio rerio
Database: ZFIN single-gene phenotypes, by affected structure or process
Description: Surface structure that develops into a paired fin.
Identifier: ZFA:0001383
Synonyms: fin buds
Parent terms: is a surface structure
Child terms with annotated genes: pectoral fin bud (35); pelvic fin bud (1)
Aspect: zebrafish anatomy

Genes whose perturbation gives this phenotype (11):
- aldh1a2 (aldehyde dehydrogenase 1 family, member A2): (absent) aldh1a2<tpl137/+>; aldh1a2<tpl138/+> ZDB-PUB-181115-11
- prdm1a (PR domain containing 1a, with ZNF domain): (decreased amount) prdm1a<m805/m805> ZDB-PUB-240309-3
- oscp1a (organic solute carrier partner 1a): (decreased size) AB/TL + MO1-oscp1a ZDB-PUB-190517-5
- pbx4 (pre-B-cell leukemia transcription factor 4): (aplastic) pbx4<hi933Tg/hi933Tg> ZDB-PUB-040708-1
- meis3 (myeloid ecotropic viral integration site 3): (absent) AB + MO1-meis3 ZDB-PUB-150912-13; (decreased amount) AB + MO1-meis3 ZDB-PUB-150912-13
- met (MET proto-oncogene, receptor tyrosine kinase): (decreased amount) met<umu7/umu7> ZDB-PUB-190711-9
- tbx3a (T-box transcription factor 3a): (decreased size) WT + MO1-tbx3a ZDB-PUB-070504-19; (aplastic) WT + MO1-tbx3a ZDB-PUB-070504-19
- apc (APC regulator of WNT signaling pathway): (immature) apc<hu745/hu745> ZDB-PUB-031014-8
- pax1b (paired box 1b): (hypoplastic) AB + MO1-pax1b ZDB-PUB-140321-46
- fgf24 (fibroblast growth factor 24): (aplastic) AB + MO1-fgf24 ZDB-PUB-071023-19
- fgf10a (fibroblast growth factor 10a): (aplastic) AB + MO1-fgf10a ZDB-PUB-071023-19

Further genes annotated to more specific terms (30):
- shha (sonic hedgehog signaling molecule a)
- ext2 (exostosin glycosyltransferase 2)
- tbx4 (T-box transcription factor 4)
- fgf16 (fibroblast growth factor 16)
- hand2 (heart and neural crest derivatives expressed 2)
- cul4a (cullin 4A)
- cyp26a1 (cytochrome P450 family 26 subfamily A member 1)
- wnt2ba (wingless-type MMTV integration site family, member 2Ba)
- pknox1.2 (pbx/knotted 1 homeobox 1.2)
- cdh2 (cadherin 2, type 1, N-cadherin (neuronal))
- tp63 (tumor protein p63)
- mecom (MDS1 and EVI1 complex locus)
- ezh2 (enhancer of zeste 2 polycomb repressive complex 2 subunit)
- gdf3 (growth differentiation factor 3)
- lrp4 (low density lipoprotein receptor-related protein 4)
- col2a1b (collagen, type II, alpha 1b)
- mpc1 (mitochondrial pyruvate carrier 1)
- dlx5a (distal-less homeobox 5a)
- slincr
- pi4kaa (phosphatidylinositol 4-kinase, catalytic, alpha a)
- mir1-1 (microRNA 1-1)
- ctcf (CCCTC-binding factor (zinc finger protein))
- rarab (retinoic acid receptor, alpha b)
- ezh1 (enhancer of zeste 1 polycomb repressive complex 2 subunit)
- prdm16 (PR domain containing 16)
- crbn (cereblon)
- wnt9b (wingless-type MMTV integration site family, member 9B)
- med12 (mediator complex subunit 12)
- tbx5a (T-box transcription factor 5a)
- pdlim7 (PDZ and LIM domain 7)
